# Dystonia

Organism: Homo sapiens
Source: Enrichr library GeDiPNet 2023
Set type: genes associated with a disease
Resource: http://gedipnet.bicnirrh.res.in/

Genes (24):
ADAR, SLC2A1, CIZ1, CHROMR, TUBB4A, ANO3, GNAL, MECR, TOR1A, THAP1, TAF1, DYT13, PRRT2, ALDH5A1, HPCA, KMT2B, DYT17, DYT21, COL6A3, PRKRA, ATP1A3, GLRA1, ACTB, PANK2
